# LHX6 (LIM homeobox 6)

Organism: Homo sapiens
Source: ChEA3 tissue library, fibroblast
Content: genes co-expressed with the factor in samples of this tissue

Co-expressed genes (300):
ZSWIM5P1, AMELX, MRPL35P2, CBX3P7, FAM194C, NKAIN3, CLPSL1, RP11-631M21.7, OR6V1, PRM1, DMRTC1B, RIT2, MTND6P13, KATNBL1P2, RP11-508N12.3, OR8B1P, RP4-743O11.1, ANKRD34B, VN1R78P, RP11-895M11.2, RP11-588H23.5, HS6ST2, GTF3AP5, RP11-602M11.4, MTND3P1,
KCNA10, HEY1, HRH3, DUSP9, MRPS35P3, COL6A4P2, OR14A2, CCM2L, RP11-83M16.4, EN2, GPR27, SLC44A5, UCMA, PRDM13, RP11-627K11.3, CA8, BNIP3P4, SYCP2L, BARHL2, NKX2-5, RPS2, RP11-428L21.2, RP11-216F5.1, CDX2, RP11-212D19.5,
NKX2-4, OLIG1, RP11-44F21.4, LBX1, PARP1, POU4F1, CKMT1B, BNIP3P3, PPP1R1A, NUP62CL, E2F6P4, HOXD13, PDX1, CTD-2537I9.19, CDC25A, PCP4L1, SMIM45, NUP210, ZNF768, FOXN4, ARL5AP4, ESX1, MTARC1, HMX1, MARCKSL1,
OR7E130P, RBM17P1, MTND2P40, DUSP15, OR9M1P, KCNQ1, TSGA10IP, FLT4, PGK2, RHOXF1P3, JAG2, SHISA8, AMOT, SEMG1, CD207, SPINK2, PLA2G1B, TCF15, CA2, NHLH2, XK, TOMM20, TMEM139, RPL39, RNF138,
RPS4X, PTPN6, RP11-579O24.1, MAPK4, RPL4, GRIP1, DADB-110M10.7, XXBAC-BPG32J3.19, RPS6KA1, RAP1GAP, NUDT10, RADX, RP5-862P8.2, DIPK1B, TAS2R2, AD000091.3, RPL7A, BCOR, TLL1, COQ8A, TUBBP5, NRARP, IZUMO3, RP11-274E7.1, CDC7,
HELT, ZNF204P, RP11-373E16.1, SINHCAFP1, ZCCHC12, SNAI3, CKMT1A, RHOXF1, IRS4, MAT1A, RAC3, TRIM10, CCL14, RP6-24A23.6, EEF1G, ECEL1, HOOK1, HAPLN2, CPVL, PYGL, PROK2, PDYN, GBX1, VAMP8, RP11-392E22.5,
CYP4F29P, TRBVB, TMEM74B, GIPC3, ABCC8, CSNK1E, SLAIN1, LPL, ZNF711, DSC2, CLEC4F, LRATD2, SPDYC, MANEAL, MOB3B, FOXRED2, CSPG5, KHDRBS1, EMBP1, PDXP, CFAP73, TSC22D3, CTA-313A17.5, TTC23L, KRTAP19-1,
KLHL14, HPCAL4, CEBPA, ZNF37CP, LMTK1, FOXC1, RBM11, EXO1, SNX10, NUP205, PGBD5, CITED1, SERBP1, ZBED10P, UBE2O, EQTN, MYBL2, RP11-364B14.3, RP11-339B21.8, TNFRSF4, PGAM1P7, AFDN, RPL36A, JPH1, TPD52,
CEBPG, TRGC1, HOXB9, HIC2, HDAC1, RP11-355B11.1, FOXD3, FGF19, LINC03040, CKB, ZNF703, RHOXF1P1, CPS1, NUP133, RPRD1A, AKAP1, PLVAP, HNRNPA1, AK2, KLHL23, CSAG3, TAF4B, MAPK15, CRYGD, COBL,
GUCY2EP, MAGEA1, MFSD12, EPB41, RPL29, CAMKV, IGKV3-15, DCST2, RPL24, PRSS56, IGHG1, GARIN3P1, ACTL8, IGHV3-73, SH3TC1, IGKC, MTATP6P25, CRYZP2, IGHG3, IGLV2-14, IGHG2, IGKV2D-28, IGHV1-24, IGHV1-69, IGLV3-9,
IGKV1-27, IGHV3-11, IGHV1-18, IGKV3-20, IGKV1-9, IGHV2-5, IGHV3-53, IGHV3-49, DHFR, IGHV3-23, BEX2, IGKV1D-39, LRFN1, GRK6, DNTT, IGHV3-7, IGHV1-2, IGKJ1, CPLX1, IGLC2, IGKV2-28, IGHV1-58, IGHV1OR15-2, IGKV4-1, CT83,
MARK1, IGKJ2, AC233755.2, ALPI, RP11-546B8.6, DEFB127, ARRB2, YBX3, IGKV3-11, IGKV3D-15, RP11-294C11.2, CDS1, TCOF1, STK26, IGLJ2, ZNF831, DSG2, QTRT1P1, RP11-640N20.6, AC141272.1, MAP7, ALPP, GSTM3P1, RPS7, IGHV3-20
